Organism: Sus scrofa
Source: Gene Ontology annotations
Aspect: molecular function
Evidence codes: IBA biological aspect of ancestor; IEA electronic annotation

Genes annotated directly: enables, IEA; IBA (4):
- ATG4A (autophagy related 4A cysteine peptidase)
- ATG4B (autophagy related 4B cysteine peptidase)
- ATG4C (autophagy related 4C cysteine peptidase)
- ATG4D (autophagy related 4D cysteine peptidase)

GO term: protein-phosphatidylethanolamide deconjugating activity
Catalysis of the reaction: [protein]-C-terminal L-amino acid-glycyl-phosphatidylethanolamide + H2O = [protein]-C-terminal L-amino acid-glycine + a 1,2-diacyl-sn-glycero-3-phosphoethanolamine. An example of this reaction is the removal of ATG8 from membranes to which it is covalently linked to a phosphatidylethanolamid via its terminal glycine residue.
Identifier: GO:0019786
Synonyms: Atg8-specific protease activity
Parent terms: is a hydrolase activity; is a catalytic activity, acting on a protein
